Phenotype: Neonatal short-limb short stature
Species: Homo sapiens
Database: Human Phenotype Ontology gene annotations
Description: A type of short-limbed dwarfism that is manifest beginning in the neonatal period.
Identifier: HP:0008921
Synonyms: Dwarfism, neonatal short-limbed; Neonatal short-limbed dwarfism; Short limb dwarfism recognisable at birth; Short limb dwarfism recognizable at birth; Short-limb dwarfism identifiable at birth; Short-limb dwarfism identifiable neonatally
Parent terms: is a Disproportionate short-limb short stature

Genes with this phenotype in their diseases (14):
- RMRP (RNA component of mitochondrial RNA processing endoribonuclease): cartilage-hair hypoplasia (OMIM:250250)
- COL2A1 (collagen type II alpha 1 chain): Torrance type platyspondylic dysplasia (OMIM:151210)
- PRKACB (protein kinase cAMP-activated catalytic subunit beta): Ellis-Van Creveld syndrome (ORPHA:289, very frequent)
- EVC2 (EvC ciliary complex subunit 2): Ellis-Van Creveld syndrome (ORPHA:289, very frequent); Ellis-van Creveld syndrome (OMIM:225500)
- SLC26A2 (solute carrier family 26 member 2): achondrogenesis type IB (OMIM:600972); diastrophic dysplasia (OMIM:222600); Diastrophic dysplasia (ORPHA:628, very frequent)
- SOX9 (SRY-box transcription factor 9): campomelic dysplasia (OMIM:114290)
- PRKACA (protein kinase cAMP-activated catalytic subunit alpha): Ellis-Van Creveld syndrome (ORPHA:289, very frequent)
- COL1A1 (collagen type I alpha 1 chain): osteogenesis imperfecta type 3 (OMIM:259420)
- COL1A2 (collagen type I alpha 2 chain): osteogenesis imperfecta type 3 (OMIM:259420)
- PTH1R (parathyroid hormone 1 receptor): Blomstrand lethal chondrodysplasia (ORPHA:50945, very frequent)
- EVC (EvC ciliary complex subunit 1): Ellis-Van Creveld syndrome (ORPHA:289, very frequent); Ellis-van Creveld syndrome (OMIM:225500)
- GLI1 (GLI family zinc finger 1): Ellis-Van Creveld syndrome (ORPHA:289, very frequent)
- FGFR3 (fibroblast growth factor receptor 3): achondroplasia (OMIM:100800)
- DYNC2LI1 (dynein cytoplasmic 2 light intermediate chain 1): Ellis-Van Creveld syndrome (ORPHA:289, very frequent)
